# hsa-miR-4690-5p

Organism: Homo sapiens
Source: Harmonizome dataset TargetScan Predicted Nonconserved microRNA Targets
Set type: microRNA
Association: target gene-microRNA associations predicted using nonconserved miRNA seed sequences
Measurement: association by computational motif search

Genes (416):
STAU2, HOMEZ, NEK5, CCN2, RDH14, UNC45A, RPE65, LGALS16, MGME1, HDAC9, NT5C1B-RDH14, PDLIM3, SPATA12, TCEAL1, TMEM52B, ZNF44, OPA1, GADD45GIP1, CENPQ, DEFB119, STK38, CSTF1, BRWD1, PARP9, KDM4E,
BTN3A2, BTN3A3, MYBPC3, PHF5A, CYB5R5, BTN3A1, TARP, PARP8, CTAGE9, ZNF662, PTGS1, MAPK14, TULP4, CLIC5, DET1, POLK, MRPL49, UGT3A2, C17orf100, CTAGE4, PSAPL1, POLR2D, ZNF445, ILF2, TRIM7,
SEPHS1, SETBP1, GATA6, KCNC1, TMEM14EP, NHSL1, RAB2B, SLC17A5, SEMA6D, DDX3Y, ARID5A, SCN7A, GPSM1, DCK, GSKIP, SPACA7, ME2, RLIM, SH2D7, C1orf122, HMGCS2, CASR, SRRM4, GEN1, DIPK2B,
VSIG10L, SHISA4, TMEM235, CNTLN, KY, LLGL1, FHOD3, FUT3, F13A1, TPPP2, CHRM1, FSTL1, SH3PXD2B, SELL, RABGAP1, SUFU, ZIC4, COL11A2, SLC19A2, ZNF407, BEND2, POLI, MED8, POLR1D, CARD8,
RPL37, UBE4B, SEMA4D, PAN3, ZDHHC3, PTPN9, UNC119, CYP1A1, TLR8, EHF, PPP1R1B, CDC50A, TMEM198, ZGLP1, HNRNPA3, SNX27, FLJ22184, MCM10, TSPO, AMOTL2, RAB15, ATP2B4, CIITA, AKT1S1, TSPYL6,
ATP6V1A, FAM117B, SNX24, SEC31B, POLR2C, TFAM, SLC25A29, CORIN, USP37, ING3, CD46, GCH1, SNX8, CLEC2D, SCNN1G, RAD1, SBF2, SSX2IP, RNF41, CLXN, SLC9B1, FRAT1, FAM120AOS, LTBP2, FANCD2,
SPTAN1, ID2, RDH11, UNC93A, ADGB, TP53TG3B, PRPF38A, KIF16B, GPX4, SPOCK2, LRTOMT, TP53TG3, LYPLAL1, MCPH1, ENTREP3, MSI1, ZNF564, PANK2, KIF1A, AK8, LYSMD4, INAVA, UFM1, SEH1L, HOXA7,
VCF1, ODR4, BTN2A2, FZD7, ANP32A, MINAR1, HHLA1, ABCB10, LAMTOR3, EEIG2, SLC35D1, VTA1, SMYD4, ACLY, RTL6, NOTCH2NLA, CYB5B, HDAC7, SMAD7, LOC100507462, EFHC1, PLXNB3, VDR, MTHFD2, MAT1A,
CLIP2, ACADVL, PPIF, METTL15, RAB6C, OPRM1, KCTD9, ST8SIA1, KRTAP1-5, ITGA6, C14orf39, RFC1, RIPPLY1, BAK1, APCDD1L, BBOX1, NAAA, SLC4A8, S100P, KRT9, TRERF1, CEBPA, GCNT3, HLA-DQB1, DCUN1D3,
KCNMB1, CENPB, OR2W5, PRKCB, ADAM19, GAS2, RAB18, SLAIN2, PLIN1, PRAMEF12, ASB4, DMAC1, ECM1, C12orf42, ZNF671, BANK1, MS4A2, TMEM45B, MRPS26, AXIN2, TMCO5A, ACAT1, PEX12, TRAF7, CYB5D2,
LRCH1, MRAP, ZNF589, HDAC1, LRRC58, CD302, RAD51D, GAS7, SLC17A4, KIF5B, SEMA3C, INPP4A, TPM1, ADD1, HHIPL2, CYB5A, CREBL2, MS4A3, MANEA, AGTR1, HILPDA, WDR5B, LY75-CD302, TNNC1, CFLAR,
SCN5A, JRK, ETFRF1, APOBEC4, TK2, MAGI1, IKBKB, MOG, FECH, USP9Y, PIGZ, DHRS9, TSLP, MORN4, TENT5A, KCNRG, OSBPL5, MCM2, SIRPB1, IFI44L, NLRP1, TRAK1, PNPLA1, RGS4, IPO11,
RAB6A, TMIE, MGAT4A, PRKAG1, C1QTNF6, CREBRF, ARID1B, B3GNT4, KRT75, PRDM4, HEATR1, PDE4DIP, NAP1L2, ELL2, C19orf84, TP53TG3C, RAB6D, CYP4A11, CKAP2, MSL3, SLC25A44, RABEP1, MRPL43, MARS2, PPM1B,
THAP12, DCAF12L2, HDAC6, SIGLEC1, EIF4B, LSG1, RIGI, DCAKD, SLC25A27, FGF14, C16orf90, NEUROD4, PXT1, ADRA1D, DHRS12, LONRF3, PPP2R1B, PABIR2, PRDM10, SCYL3, TTC39C, RNASEH1, CPNE9, KLF3, CPPED1,
TREM1, HIBCH, KIF3C, TCHP, AP5B1, ZNF667, NAALADL1, CDIN1, CORO7, CLPB, PTCHD4, AEBP1, ZNF879, TGM4, CETN1, FMNL2, PFAS, TMEM225, BCL11A, PCOLCE2, ST6GAL1, COPS6, YY1AP1, DRC3, TSPYL4,
OPCML, CDC50B, SLC35G1, CTAGE1, LAMC3, FNDC9, ZFYVE21, IL10RA, TNFAIP1, POGLUT3, RPL22L1, SOX12, PRSS16, OXNAD1, ANKEF1, PTPN14, UTP14C, BAIAP2L1, BMAL1, GOLGA6L1, GPR173, APOBEC3H, MCAT, PCYT1A, TRIM14,
LRRC10, TMEM125, MRPL22, ERCC4, G6PC1, MFSD6L, ALDH9A1, SREBF2, AMT, GAPT, MAPK9, SFT2D3, TMEM184A, GOLGA6L6, TRAF6, PNPLA7

Link: http://www.targetscan.org/cgi-bin/targetscan/vert_70/targetscan.cgi?mirg=hsa-miR-4690-5p
